Disease: syndromic intellectual disability
Species: Homo sapiens
Database: Alliance of Genome Resources disease annotations
Description: An intellectual disability that is characterized by the presence of associated medical and behavioral sign and symptoms.
Identifier: DOID:0050888
Parent terms: is a intellectual disability
Child terms with annotated genes: syndromic X-linked intellectual disability (74); Pan-Chung-Bellen syndrome (1); Fliedner-Zweier syndrome (1); desmosterolosis (1); Ferguson-Bonni neurodevelopmental syndrome (1); impaired intellectual development and distinctive facial features with or without cardiac defects (1); neurodevelopmental disorder with midbrain and hindbrain malformations (1); developmental delay and seizures with or without movement abnormalities (1); intellectual developmental disorder with ocular anomalies and distinctive facial features (2); intellectual disability-severe speech delay-mild dysmorphism syndrome (1); Pitt-Hopkins-like syndrome 2 (1); mega-corpus-callosum syndrome with cerebellar hypoplasia and cortical malformations (1); Kaufman oculocerebrofacial syndrome (1); Bosch-Boonstra-Schaaf optic atrophy syndrome (1); Tatton-Brown-Rahman syndrome (1); Martsolf Syndrome (1)
Evidence codes: IAGP association of genotype and phenotype; IEA electronic annotation

Associated genes (49):
- AGAP1 (ArfGAP with GTPase domain, ankyrin repeat and PH domain 1): implicated via orthology, IEA based on CenG1A (Dme)
- AGAP11 (ArfGAP with GTPase domain, ankyrin repeat and PH domain 11): implicated via orthology, IEA based on CenG1A (Dme)
- AGAP2 (ArfGAP with GTPase domain, ankyrin repeat and PH domain 2): implicated via orthology, IEA based on CenG1A (Dme)
- AGAP3 (ArfGAP with GTPase domain, ankyrin repeat and PH domain 3): implicated via orthology, IEA based on CenG1A (Dme)
- AGAP4 (ArfGAP with GTPase domain, ankyrin repeat and PH domain 4): implicated via orthology, IEA based on CenG1A (Dme)
- AGAP5 (ArfGAP with GTPase domain, ankyrin repeat and PH domain 5): implicated via orthology, IEA based on CenG1A (Dme)
- AGAP6 (ArfGAP with GTPase domain, ankyrin repeat and PH domain 6): implicated via orthology, IEA based on CenG1A (Dme)
- AGAP7P (ArfGAP with GTPase domain, ankyrin repeat and PH domain 7, pseudogene): implicated via orthology, IEA based on CenG1A (Dme)
- AGAP9 (ArfGAP with GTPase domain, ankyrin repeat and PH domain 9): implicated via orthology, IEA based on CenG1A (Dme)
- AUTS2 (activator of transcription and developmental regulator AUTS2): implicated via orthology, IEA based on auts2a (Dre)
- BRPF1 (bromodomain and PHD finger containing 1): implicated via orthology, IEA based on Brpf1 (Mmu)
- CC2D1A (coiled-coil and C2 domain containing 1A): implicated via orthology, IEA based on l(2)gd1 (Dme)
- CC2D1B (coiled-coil and C2 domain containing 1B): implicated via orthology, IEA based on l(2)gd1 (Dme)
- DOT1L (DOT1 like histone lysine methyltransferase): implicated via orthology, IEA based on gpp (Dme)
- DYRK1A (dual specificity tyrosine phosphorylation regulated kinase 1A): implicated via orthology, IEA based on mnb (Dme)
- DYRK1B (dual specificity tyrosine phosphorylation regulated kinase 1B): implicated via orthology, IEA based on mnb (Dme)
- EP400 (E1A binding protein p400): implicated via orthology, IEA based on dom (Dme)
- EZH1 (enhancer of zeste 1 polycomb repressive complex 2 subunit): implicated via orthology, IEA based on E(z) (Dme)
- EZH2 (enhancer of zeste 2 polycomb repressive complex 2 subunit): implicated via orthology, IEA based on E(z) (Dme)
- FRY (FRY microtubule binding protein): implicated via orthology, IEA based on fry (Dme)
- FRYL (FRY like transcription coactivator): implicated via orthology, IEA based on fry (Dme)
- GABARAP (GABA type A receptor-associated protein): implicated via orthology, IEA based on Atg8a (Dme)
- GABBR2 (gamma-aminobutyric acid type B receptor subunit 2): implicated, IAGP
- GTPBP2 (GTP binding protein 2): implicated via orthology, IEA based on Gtpbp2 (Dme)
- KDM5A (lysine demethylase 5A): implicated via orthology, IEA based on Kdm5 (Dme)
- KDM5B (lysine demethylase 5B): implicated via orthology, IEA based on Kdm5 (Dme)
- KDM5C (lysine demethylase 5C): implicated via orthology, IEA based on Kdm5 (Dme)
- KDM5D (lysine demethylase 5D): implicated via orthology, IEA based on Kdm5 (Dme)
- MRTFA (myocardin related transcription factor A): implicated via orthology, IEA based on Mrtf (Dme)
- MRTFB (myocardin related transcription factor B): implicated via orthology, IEA based on Mrtf (Dme)
- MYOCD (myocardin): implicated via orthology, IEA based on Mrtf (Dme)
- NSUN6 (NOP2/Sun RNA methyltransferase 6): implicated via orthology, IEA based on Nsun6 (Dme)
- OPHN1 (oligophrenin 1): implicated via orthology, IEA based on Ophn1 (Mmu)
- PCGF2 (polycomb group ring finger 2): implicated, IAGP
- PDZD8 (PDZ domain containing 8): implicated via orthology, IEA based on Pdzd8 (Dme)
- PRPF19 (pre-mRNA processing factor 19): implicated via orthology, IEA based on Prp19 (Dme)
- PSMC3 (proteasome 26S subunit, ATPase 3): implicated via orthology, IEA based on Rpt5 (Dme)
- PSMD11 (proteasome 26S subunit, non-ATPase 11): implicated via orthology, IEA based on Rpn6 (Dme)
- SRCAP (Snf2 related CREBBP activator protein): implicated via orthology, IEA based on dom (Dme)
- TMEM208 (transmembrane protein 208): implicated via orthology, IEA based on Tmem208 (Dme)
- TRAPPC4 (trafficking protein particle complex subunit 4): implicated via orthology, IEA based on TRS23 (Sce)
- TRAPPC6B (trafficking protein particle complex subunit 6B): implicated via orthology, IEA based on trappc6b (Dre)
- U2AF2 (U2 small nuclear RNA auxiliary factor 2): implicated via orthology, IEA based on U2af50 (Dme)
- UBE2A (ubiquitin conjugating enzyme E2 A): implicated via orthology, IEA based on Ubc6 (Dme)
- UBE2B (ubiquitin conjugating enzyme E2 B): implicated via orthology, IEA based on Ubc6 (Dme)
- UNC79 (unc-79 subunit of NALCN channel complex): implicated via orthology, IEA based on unc79 (Dme)
- UPF1 (UPF1 RNA helicase and ATPase): implicated via orthology, IEA based on Upf1 (Dme)
- YKT6 (YKT6 vesicular SNARE protein): implicated via orthology, IEA based on Ykt6 (Dme)
- ZMYND8 (zinc finger MYND-type containing 8): implicated via orthology, IEA based on Zmynd8 (Dme)

Further genes annotated to more specific terms (83):
- EIF2S3 (eukaryotic translation initiation factor 2 subunit gamma)
- ATP6AP2 (ATPase H+ transporting accessory protein 2)
- NONO (non-POU domain containing octamer binding)
- WNK3 (WNK lysine deficient protein kinase 3)
- ARX (aristaless related homeobox)
- HDAC8 (histone deacetylase 8)
- NRXN1 (neurexin 1)
- IQSEC2 (IQ motif and Sec7 domain ArfGEF 2)
- MPP1 (MAGUK p55 scaffold protein 1)
- RPL10 (ribosomal protein L10)
- THOC2 (THO complex subunit 2)
- DHCR24 (24-dehydrocholesterol reductase)
- GLRA2 (glycine receptor alpha 2)
- PRPSAP2 (phosphoribosyl pyrophosphate synthetase associated protein 2)
- LAS1L (LAS1 like ribosome biogenesis factor)
- TAF1 (TATA-box binding protein associated factor 1)
- MTSS1 (MTSS I-BAR domain containing 1)
- POLA1 (DNA polymerase alpha 1, catalytic subunit)
- DHDDS (dehydrodolichyl diphosphate synthase subunit)
- MAST1 (microtubule associated serine/threonine kinase 1)
- MED12 (mediator complex subunit 12)
- FGD3 (FYVE, RhoGEF and PH domain containing 3)
- PITX2 (paired like homeodomain 2)
- CNKSR2 (connector enhancer of kinase suppressor of Ras 2)
- MSL3 (MSL complex subunit 3)
- CUL4B (cullin 4B)
- UPF3B (UPF3B regulator of nonsense mediated mRNA decay)
- PHF2 (PHD finger protein 2)
- GRIA3 (glutamate ionotropic receptor AMPA type subunit 3)
- DDX3X (DEAD-box helicase 3 X-linked)
- RPL10L (ribosomal protein L10 like)
- RBMX (RNA binding motif protein X-linked)
- NR2F1 (nuclear receptor subfamily 2 group F member 1)
- NKAP (NFKB activating protein)
- HNRNPH2 (heterogeneous nuclear ribonucleoprotein H2)
- RAB39B (RAB39B, member RAS oncogene family)
- MECP2 (methyl-CpG binding protein 2)
- ARHGAP42 (Rho GTPase activating protein 42)
- EIF2S3B (eukaryotic translation initiation factor 2 subunit gamma B)
- CSNK1E (casein kinase 1 epsilon)
- FGD2 (FYVE, RhoGEF and PH domain containing 2)
- HSD17B10 (hydroxysteroid 17-beta dehydrogenase 10)
- ARHGEF2 (Rho/Rac guanine nucleotide exchange factor 2)
- PHF8 (PHD finger protein 8)
- PRPSAP1 (phosphoribosyl pyrophosphate synthetase associated protein 1)
- KDM7A (lysine demethylase 7A)
- FAM50A (family with sequence similarity 50 member A)
- FGD4 (FYVE, RhoGEF and PH domain containing 4)
- MTSS2 (MTSS I-BAR domain containing 2)
- PRPS1 (phosphoribosyl pyrophosphate synthetase 1)
- AP1S2 (adaptor related protein complex 1 subunit sigma 2)
- SCAF4 (SR-related CTD associated factor 4)
- SLC9A7 (solute carrier family 9 member A7)
- IGBP1 (immunoglobulin binding protein 1)
- HS6ST2 (heparan sulfate 6-O-sulfotransferase 2)
- SLC9A6 (solute carrier family 9 member A6)
- UBE3B (ubiquitin protein ligase E3B)
- ZFX (zinc finger protein X-linked)
- HUWE1 (HECT, UBA and WWE domain containing E3 ubiquitin protein ligase 1)
- ZDHHC9 (zDHHC palmitoyltransferase 9)
- DNMT3A (DNA methyltransferase 3 alpha)
- ARHGAP10 (Rho GTPase activating protein 10)
- ANAPC7 (anaphase promoting complex subunit 7)
- CSNK1A1 (casein kinase 1 alpha 1)
- FOXP1 (forkhead box P1)
- CASK (calcium/calmodulin dependent serine protein kinase)
- TPTEP2-CSNK1E (TPTEP2-CSNK1E readthrough)
- FGD1 (FYVE, RhoGEF and PH domain containing 1)
- USP9X (ubiquitin specific peptidase 9 X-linked)
- STAG2 (STAG2 cohesin complex component)
- RAB3GAP2 (RAB3 GTPase activating non-catalytic protein subunit 2)
- SMS (spermine synthase)
- ATRX (ATRX chromatin remodeler)
- CSNK1A1L (casein kinase 1 alpha 1 like)
- ARHGAP26 (Rho GTPase activating protein 26)
- AFF2 (ALF transcription elongation factor 2)
- MED13L (mediator complex subunit 13L)
- PHF6 (PHD finger protein 6)
- CSNK1D (casein kinase 1 delta)
- ZC4H2 (zinc finger C4H2-type containing)
- PQBP1 (polyglutamine binding protein 1)
- RLIM (ring finger protein, LIM domain interacting)
- CLCN4 (Cl-/H+ antiporter 4)
